Organism: Dictyostelium discoideum
Source: Gene Ontology annotations
Aspect: molecular function
Evidence codes: IBA biological aspect of ancestor; IDA direct assay; IEA electronic annotation

Genes annotated directly (1):
- purA: enables, IDA PMID:1989999; IEA; IBA

GO term: adenylosuccinate synthase activity
Catalysis of the reaction: L-aspartate + GTP + IMP = N(6)-(1,2-dicarboxyethyl)-AMP + GDP + 3 H+ + phosphate.
Identifier: GO:0004019
Parent terms: is a ligase activity, forming carbon-nitrogen bonds
